Kinase: MAP2K4 (mitogen-activated protein kinase kinase 4)
Species: Homo sapiens
Database: KEA3, Cheng.KSIN library
Content: kinase-substrate interactions compiled by Cheng and colleagues

Substrates (15):
RXRA, RPS20, MAPK12, MAPK9, RIPK3, MAPK10, ZRANB2, NAP1L1, MAPK8, NEUROD1, EIF4A2, MDM4, UBE2I, CTTN, MAPK14
